amino-acid betaine transport
Homo sapiens, Gene Ontology annotations

The directed movement of betaine, the N-trimethyl derivative of an amino acid, into, out of or within a cell, or between cells, by means of some agent such as a transporter or pore.

Identifier: GO:0015838
Synonyms: betaine transport
Parent terms: is a quaternary ammonium group transport; is a modified amino acid transport
Child terms with annotated genes: carnitine transport (8); glycine betaine transport (3)
Aspect: biological process
Evidence codes: IEA electronic annotation; ISS sequence or structural similarity

Genes annotated directly (2):
- SLC22A15 (solute carrier family 22 member 15): involved in, IEA
- SLC6A20 (solute carrier family 6 member 20): involved in, ISS (has target start location external side of apical plasma membrane; has target end location cytoplasmic side of apical plasma membrane; occurs in cortex of kidney; occurs in brush border membrane)

Further genes annotated to more specific terms (11):
- PDZK1 (PDZ domain containing 1)
- SLC16A9 (solute carrier family 16 member 9)
- SLC22A1 (solute carrier family 22 member 1)
- SLC22A16 (solute carrier family 22 member 16)
- SLC22A4 (solute carrier family 22 member 4)
- SLC22A5 (solute carrier family 22 member 5)
- SLC25A20 (solute carrier family 25 member 20)
- SLC38A2 (solute carrier family 38 member 2)
- SLC6A12 (solute carrier family 6 member 12)
- SLC6A14 (solute carrier family 6 member 14)
- SLC7A6 (solute carrier family 7 member 6)
